Organism: Homo sapiens
Source: miEAA, miRWalk Diseases mature

microRNAs (3):
- hsa-let-7c-5p
- hsa-miR-21-5p
- hsa-let-7c-3p

microRNA set: Leiomyoma
